Organism: Mus musculus
Source: miEAA, GO Annotations indirect mature

microRNAs (82):
mmu-miR-329-3p mmu-miR-26a-5p mmu-miR-9-5p mmu-miR-15a-5p mmu-miR-5114 mmu-miR-6365 mmu-miR-466n-5p mmu-miR-410-3p mmu-miR-712-5p mmu-miR-3961 mmu-miR-181a-5p mmu-miR-205-5p mmu-miR-1843b-5p mmu-miR-466f-3p mmu-miR-5127 mmu-miR-466m-5p mmu-miR-344e-3p mmu-miR-544-5p mmu-miR-324-3p mmu-miR-129-5p mmu-miR-29a-3p mmu-miR-1897-5p mmu-miR-466d-5p mmu-miR-466e-5p mmu-miR-340-5p
mmu-miR-24-3p mmu-miR-3473c mmu-miR-5133 mmu-miR-150-5p mmu-miR-3057-5p mmu-miR-532-3p mmu-miR-149-5p mmu-miR-343 mmu-miR-183-5p mmu-miR-1898 mmu-miR-546 mmu-miR-466p-5p mmu-miR-1934-5p mmu-miR-494-3p mmu-miR-338-3p mmu-miR-669c-3p mmu-miR-425-5p mmu-miR-675-5p mmu-miR-344d-3p mmu-miR-466j mmu-miR-493-3p mmu-miR-709 mmu-miR-362-3p mmu-miR-29b-3p mmu-miR-3475-3p
mmu-miR-122-5p mmu-miR-194-5p mmu-miR-3089-5p mmu-miR-532-5p mmu-miR-7073-3p mmu-miR-466a-5p mmu-miR-466q mmu-miR-511-5p mmu-miR-3106-5p mmu-miR-139-5p mmu-miR-466k mmu-miR-467f mmu-miR-466i-5p mmu-miR-1b-3p mmu-miR-669f-3p mmu-miR-1187 mmu-miR-298-5p mmu-miR-3470a mmu-miR-136-5p mmu-miR-190a-5p mmu-miR-7b-5p mmu-miR-804 mmu-miR-466h-5p mmu-miR-1927 mmu-miR-466i-3p
mmu-miR-30e-5p mmu-miR-34b-5p mmu-miR-758-3p mmu-miR-466l-5p mmu-miR-541-5p mmu-miR-124-3p mmu-miR-669m-5p

microRNA set: neuromuscular junction development (GO:0007528)
